Perrault syndrome 2
Rattus norvegicus, Rat Genome Database disease ontology annotations

A Perrault syndrome that is characterized by sensorineural deafness in both males and females that has material basis in compound heterozygous mutation in the HARS2 gene on chromosome 5q31.

Identifier: DOID:0061117
Synonyms: PRLTS2
Parent terms: is a Perrault syndrome
Evidence codes: ISO sequence orthology

Genes annotated directly (1):
- Hars2 (histidyl-tRNA synthetase 2, mitochondrial): ISO from OMIM; ISO from ClinVar PMID:16199547
